# GO0030252 growth hormone secretion

Organism: Homo sapiens
Source: miEAA, miRWalk GO mature

microRNAs (3):
hsa-miR-335-5p, hsa-miR-26b-5p, hsa-miR-320a-3p
